Organism: Homo sapiens
Source: miEAA, miRWalk GO mature

microRNAs (12):
hsa-let-7b-5p, hsa-miR-155-5p, hsa-miR-192-5p, hsa-miR-21-5p, hsa-miR-215-5p, hsa-miR-24-3p, hsa-miR-26a-5p, hsa-miR-26b-5p, hsa-miR-30a-5p, hsa-miR-320c, hsa-miR-335-5p, hsa-miR-423-3p

microRNA set: GO0016805 dipeptidase activity
